Crystal violet
Homo sapiens, DSigDB

Evidence: approved drug, ChEMBL activity

Targets (16):
- APP (amyloid beta precursor protein): Potency 150.0 nM
- BLM (BLM RecQ like helicase): Potency 22387.2 nM
- CYP3A4 (cytochrome P450 family 3 subfamily A member 4): Potency 10000.0 nM
- ESR1 (estrogen receptor 1): Potency 28183.8 nM
- GBA1 (glucosylceramidase beta 1): Potency 3162.3 nM
- KCNH2 (potassium voltage-gated channel subfamily H member 2): Potency 12589.3 nM
- MAPK1 (mitogen-activated protein kinase 1): Potency 1995.3 nM; Potency 12589.3 nM; Potency 10000.0 nM
- MAPT (microtubule associated protein tau): Potency 5011.9 nM; Potency 7079.5 nM; Potency 180.0 nM; Potency 15848.9 nM
- PPARG (peroxisome proliferator activated receptor gamma): Potency 44668.4 nM
- RECQL (RecQ like helicase): Potency 10000.0 nM; Potency 35481.3 nM
- RORC (RAR related orphan receptor C): Potency 2371.0 nM
- SNCA (synuclein alpha): Potency 151.46 nM
- THRB (thyroid hormone receptor beta): Potency 100000.0 nM; Potency 28183.8 nM
- USP1 (ubiquitin specific peptidase 1): Potency 19952.6 nM; Potency 22387.2 nM
- USP2 (ubiquitin specific peptidase 2): Potency 10000.0 nM
- VDR (vitamin D receptor): Potency 31622.8 nM; Potency 39810.7 nM
